# regulation of mesoderm development

Organism: Mus musculus
Source: miEAA, miRPathDB GO Biological process mature

microRNAs (2):
mmu-miR-133a-3p, mmu-miR-133b-3p
